Organism: Homo sapiens
Source: ChEA3 tissue library, lung
Content: genes co-expressed with the factor in samples of this tissue

Co-expressed genes (300):
SKIDA1, VSIG8, ZNF414, RP11-977G19.10, FIGNL2, CRIPT, CLSPN, SRGAP2B, HAPLN2, CALR3, LYPD4, HJURP, OR8B5P, RBM15, AC145212.1, HTATSF1P1, AC005307.3, OR10AE3P, ZYG11A, RP5-928E24.4, RP11-324H7.1, ATXN7L2, OR8B9P, TFAP2C, RP11-474G23.1,
RP11-49P4.7, CTD-2062F14.2, DHX37, H2BC26, H2BC13, TAF13, HS3ST3B1, DDX12P, RPS6KB2, H2BC7, CTB-60B18.22, H2AC11, FANCD2, RP11-123C21.2, IBA57, H2AC3P, KCNK15, RP11-638L3.4, CTD-2139B15.1, RP11-109L13.5, PITX3, RPS2P45, H3C8, RP11-96L14.8, GBX2,
DSTNP1, PDSS1, CT62, AURKB, AC006486.9, USP39, AP1S3, PAK5, ST7L, EMG1, PPAN, CEP152, UNCX, UBE3D, KIF4B, BRME1, LRPPRC, NRG2, AJM1, RRP7BP, GPHN, DLX6, ADRA2C, TROAP, DAMA-236L13.20,
WDR4, C2orf68, WDR70, VAX2, GAPDH, RAD51AP1, AF131216.1, RTEL1, USP27X, EXOSC3, RCC1, TFAP2A, DAP3, PROCA1, SACK1D, SFI1, AC074141.3, TEKT4P2, CDKL1, H2BC15, STAR, ACTR3B, CDCA3, MAFA, CELF5,
MIR1915HG, H4C3, FBF1, AFMID, RFC5, CKS1B, IFNL3P1, CCDC137, GPR19, NOP2, CTB-14A14.2, ZNRF2P3, UFSP1, CDCA2, GAN, SYT12, BOLA2P1, KCTD13, H2AC10P, LMOD2, THUMPD2, UBE2C, RP11-350E12.5, CRB1, RP5-862P8.3,
ZNF786, MEIOC, CCR10, AMER3, AC018712.2, AC006538.4, PROSER3, AC013470.8, CHTF18, KB-1980E6.2, PKMYT1, RAD54L, PTCD3, RNGTT, SLC45A1, EMX2, TOE1, RP1-296G17.3, ANKRD34A, METTL16, RRM2, MAGOHB, AC092638.2, ADAMTS18, CIP2A,
FIS1, OR7E148P, RP11-20I23.3, PHF20, H2BC4, PMS2P4, ABCC11, RBBP8P1, IGF2BP3, UBE2T, AICDA, RND2, DNAAF19, RP1-169K13.3, ADGRF3, KLF15, UBTFL11, RP11-209A2.1, MDGA2, FOXB1, WRAP53, ADPRHL1, SYCP3, RP11-475E11.9, ARK2C,
ANKRD63, H4C5, NCAPG2, MYBBP1A, IQGAP3, POU4F2, MECR, DCAKD, SLC25A48, AC004019.10, CTPS1, PPIL6, RP11-329N22.2, HOXD11, NOVA1, GDF7, MELK, GARIN5A, KLF2P3, AC004987.10, MATN1, ASGR1, DDX27, DPF1, UBE2S,
DCLRE1C, FANCA, RBM19, ZC3HC1, H4C16, RFC3, C19orf81, DDN, PAX2, TRMT11, SYCP2L, CCDC142, CRH, NAGS, ZNF66, NTNG2, PEX14, ALG14, SLC4A1, FAM110D, FOXI2, TEDC1, RNASEH1, SLITRK2, ARHGEF39,
RP11-53M11.5, SINHCAF, DLX3, H4C8, CGAS, CDCA8, MNAT1, PHOSPHO2, RPS21, POLR1E, RIPPLY3, ERLIN2, RMND1, BROX, MAP3K14, FAM117A, RASA4B, FAM76A, RP11-350G24.2, TRAIP, BUB1, LARS2, ZNF688, RP11-33B1.1, MIR9-1HG,
ALKBH1, PEAK3, FBXO47, PANK4, ID3, KREMEN2, PUS1, ACAD9, KHDC4, ALG8, LRRC4C, SP9, POM121L9P, UCN3, GRIA4, TBR1, RP11-1021N1.1, BORCS5, WT1, MSX1, SIX3, CDC6, RP11-262H14.5, GATA4, PCBD2,
BCL10, LNP1, C1orf122, ZNF285, MNX1, RP11-22B23.1, GAD2, RP11-77K12.1, MSH2, PSMD1, AC002429.5, DNAJB5P1, SLC26A4, IGHMBP2, RP11-628J14.1, FAF1, NUP155, MCIDAS, UNC93B4, RP11-196G11.1, ISL2, NCAPH, DIAPH3, AC008686.1, AC141586.5

Transcription factor: FOXD2 (forkhead box D2)
